Organism: Homo sapiens
Source: Harmonizome dataset Rummagene Transcription Factor Associations 2026
Set type: transcription factor
Association: gene-transcription factor associations from automated text-mining of biomedical literature
Measurement: association by text-mining

Genes (44):
- ARID5B (AT-rich interaction domain 5B)
- BNIP3L (BCL2 interacting protein 3 like)
- CACNA1A (calcium voltage-gated channel subunit alpha1 A)
- CAMK4 (calcium/calmodulin dependent protein kinase IV)
- CBLB (Cbl proto-oncogene B)
- CD163 (CD163 molecule)
- CEMIP2 (cell migration inducing hyaluronidase 2)
- CHST15 (carbohydrate sulfotransferase 15)
- CPA6 (carboxypeptidase A6)
- CPM (carboxypeptidase M)
- CXCR4 (C-X-C motif chemokine receptor 4)
- DDIT4 (DNA damage inducible transcript 4)
- DOCK5 (dedicator of cytokinesis 5)
- FAM13A (family with sequence similarity 13 member A)
- FKBP5 (FKBP prolyl isomerase 5)
- FLT1 (fms related receptor tyrosine kinase 1)
- FMN1 (formin 1)
- FNDC3B (fibronectin type III domain containing 3B)
- FOXP1 (forkhead box P1)
- FYN (FYN proto-oncogene, Src family tyrosine kinase)
- GBE1 (1,4-alpha-glucan branching enzyme 1)
- GNA13 (G protein subunit alpha 13)
- GPNMB (glycoprotein nmb)
- HIF1A (hypoxia inducible factor 1 subunit alpha)
- HSPB1 (heat shock protein family B (small) member 1)
- KLHL6 (kelch like family member 6)
- MGAM (maltase-glucoamylase)
- MITF (melanocyte inducing transcription factor)
- MYO1E (myosin IE)
- P4HA1 (prolyl 4-hydroxylase subunit alpha 1)
- PGK1 (phosphoglycerate kinase 1)
- PLIN2 (perilipin 2)
- PPARG (peroxisome proliferator activated receptor gamma)
- PRKCE (protein kinase C epsilon)
- PRKCH (protein kinase C eta)
- PTK2B (protein tyrosine kinase 2 beta)
- RGS1 (regulator of G protein signaling 1)
- RNF144B (ring finger protein 144B)
- STARD13 (StAR related lipid transfer domain containing 13)
- SYTL3 (synaptotagmin like 3)
- TOX (thymocyte selection associated high mobility group box)
- TXNIP (thioredoxin interacting protein)
- UBXN2B (UBX domain protein 2B)
- ZBTB16 (zinc finger and BTB domain containing 16)

Gene list: PMC12220722-NRR-21-677_Suppl1.pdf-37-HIF1A-AS3_HIF1A
Study: PMC12220722
